GO term: (R)-3-amino-2-methylpropionate:pyruvate transaminase activity
Species: Canis lupus familiaris
Database: Gene Ontology annotations
Description: Catalysis of the reaction: (R)-3-amino-2-methylpropanoate + pyruvate = 2-methyl-3-oxopropanoate + L-alanine.
Identifier: GO:0047305
Synonyms: (R)-3-amino-2-methylpropanoate aminotransferase activity; (R)-3-amino-2-methylpropanoate transaminase activity; (R)-3-amino-2-methylpropionate transaminase activity; (R)-3-amino-2-methylpropionate-pyruvate aminotransferase activity; (R)-3-amino-2-methylpropionate-pyruvate transaminase activity
Parent terms: is a transaminase activity
Aspect: molecular function
Evidence codes: IEA electronic annotation

Genes annotated directly (1):
- AGXT2 (alanine--glyoxylate aminotransferase 2): enables, IEA
